# normal growth on Zeocin

Organism: Schizosaccharomyces pombe
Source: PomBase single-locus phenotype annotations

A phenotype in which vegetative cell population growth is normal (i.e. indistinguishable from wild type) in a medium containing Zeocin (phleomycin D1).

Genes whose perturbation gives this phenotype (4):
- spd1 (ribonucleotide reductase (RNR) inhibitor): spd1delta (deletion, cell growth assay) PMID:24652833
- SPOM_SPAC1071.09C (putative DNAJC9 family protein): djc9delta (deletion, cell growth assay) PMID:39878217
- prl46 (Schizosaccharomyces specific protein): prl46delta (deletion, cell growth assay) PMID:32594847
- spd2 (ribonucleotide reductase (RNR) inhibitor family): spd2delta (deletion, cell growth assay) PMID:24652833

Identifier: FYPO:0005751
Synonyms: normal cell population growth in presence of Zeocin; normal cell population growth on phleomycin D1; normal cell population growth on Zeocin; normal vegetative cell population growth on Zeocin
Parent terms: is a normal vegetative cell population growth
